Organism: Caenorhabditis elegans
Source: WormEnrichr library Phenotypes WormBase 2018
Set type: genes associated with a phenotype

Genes (21):
lgg-2, atg-18, rab-7, lbp-3, epg-5, pha-4, lgg-1, mtm-3, ceh-13, W03C9.5, epg-4, vps-34, lbp-5, spe-9, epg-3, epg-6, bec-1, hlh-30, unc-51, atg-7, daf-2

Gene set: autophagy variant WBPhenotype:0000736
